Factor: XRN2 (5'-3' exoribonuclease 2)
Species: Homo sapiens
Database: ChIP-Atlas target genes
Method: ChIP-seq peaks within 1 kb of the transcription start site, averaged over public experiments; at most 1,000 genes are listed

Genes ranked by mean peak score (1000):
LEMD2, PCIF1, UQCRH, LRRC41, CCDC174, WIZ, FARSA, WDR74, POLDIP3, UBE2G1, CRK, CIAO3, STRIP1, EED, PRKCSH, ODAD3, MAP1LC3B, FBXO31, WBP1L, ATP5MF-PTCD1, ATP5MF, PNPLA6, H3C15, H3C14, HEXIM1,
FLOT1, SIRT4, FBXO38, ZC3H10, NUDT13, CEP350, C12orf57, RAB6A, PSMC5, FTSJ3, PSMB4, SBNO1, OXSR1, TSSK6, NDUFA13, TANGO6, GSTA4, CTNNBL1, APPL2, DAPK3, FBXL18, METTL23, JMJD6, TAF4, H4C15,
H4C14, H2AC19, H2AC18, PTMA, PICK1, THOC6, HCFC1R1, C18orf32, ZNF668, ZNF646, DNAJB4, MTRNR2L8, C1orf159, RAD52, GBA1, ZSWIM9, LIG1, TMEM91, B9D2, MTRNR2L2, POLG2, NXT1, RPS27, UBB, EPN2,
PIH1D1, H2BC5, VEZF1, CYLD, MRPL28, CSKMT, C11orf98, TTI2, CLASP2, ZBTB4, POLR2A, POLR2J3, DVL2, SCRIB, RBM42, SNAPC5, H2AC20, MAZ, SUPT5H, CPEB4, TLCD1, PHF1, CHMP2A, SETDB2, CAB39L,
B3GALT4, ZNF34, H2BC21, SART3, ISCU, PRDX1, H4C3, ARL15, SP2, H2AC11, VGLL4, H2AC21, WDR1, MTF2, PSMB6, C2orf42, GCN1, WIPF2, SUMF2, FAM53C, CDC25C, HOXC5, PHF8, SECISBP2, SMARCD2,
SETD5, RAD23A, DNAJB14, VPS28, UBE2S, COX20, H4C12, STX16, KIF27, H2BC11, H2BC26, H2AC25, PPIA, ADARB1, KRABD2, H2BC12, CYP1B1, AURKAIP1, ERRFI1, KMT2A, STMN1, GTF2H2, DYNLL2, EEF1A1, CD68,
GTF2H2C, EPN1, MYLIP, PLPBP, FRA10AC1, PAFAH2, NUF2, DPH7, SRSF7, DNM2, DCAKD, BMI1, H4C11, TMEM230, SCAMP3, SOD2, HSP90AA1, H2AC12, GTF2H2C_2, ABCA7, PLK2, EIF4A1, SLC25A10, EPHA2, WDR11,
P4HB, FAM32A, AMDHD2, TFRC, TPM1, IL17F, NME1-NME2, NME1, NBPF1, JMJD8, FUS, H4C2, SOCS1, SF3A3, MED23, MRPS31, CYCS, OAT, GAPDH, CALM2, INTS6, CSRNP2, ZC3H12A, RPLP0, PABPN1,
MKNK2, PAXBP1, EXT1, MPND, SPTAN1, WTAP, PEX3, ADAT2, H1-4, AKAP8, ACTB, SNX16, TMEM242, FAM174C, TOB2, POLR3E, KDM3B, C8orf82, NCKIPSD, ATXN2L, STX18, POLR3D, TRIP4, TACO1, TUBA1C,
SYNRG, NDST2, HAPSTR1, CCDC85B, VPS9D1, RPL5, ZNF513, PEX39, SIRT1, PARP2, ECI1, NXF1, JPT1, CIRBP, TAF1D, SRSF2, BKGD, SYCE2, NANOS1, SLX9, DOLPP1, ZBTB37, HNRNPL, DSTYK, CWC25,
H2BC17, H2AC17, PRRT2, CAP1, NOLC1, NDUFS7, CCDC80, RPS12, RGPD2, RGPD1, HSPA8, PIK3R3, NDUFS3, KBTBD4, ITGB3BP, EFCAB7, EVI5, CIC, YJU2, DUSP1, TEPSIN, NDUFAF8, NRF1, POR, MAN2C1,
NAT10, HOXB5, NAPRT, KIAA0319, FOXJ3, ARL6IP1, NUP62, IL4I1, ATF5, TRAF7, SLC35B2, H4C9, CSNK1D, ZBTB45, TUBA1B, ARHGEF1, RBM15B, IMPDH2, SNRPB, HNRNPF, SRRT, DMAP1, ZCWPW1, MEPCE, KDM4B,
CLK2, TMEM160, RAD54L2, AGK, RAB5B, NAPEPLD, MIDN, CISD3, AAR2, GALE, AP3M2, UBC, MAT2A, SMOC1, NSFL1C, H3C12, HSP90AB1, HOXB4, H1-2, AP3S2, ANXA2, FGF18, SP1, TASOR, KAT6A,
NECAB3, SSBP1, KMT2D, EIF1, KLHL11, EIF4A2, MFSD11, DCP1A, GPAA1, ZNHIT2, YARS1, S100PBP, MYL6, H4C5, MAD1L1, SLC39A10, LPAR2, GLG1, NELFB, TEDC2, CEMP1, H4C8, RNF19B, PCYT2, ATE1,
ACSF3, NT5DC2, CALM1, AFF1, UGDH, EHBP1, POMZP3, PPP4C, KLF6, HNRNPAB, CBX4, HDLBP, TEFM, SLC3A2, NPM1, EZR, SEC31A, ZNF398, SNX14, KEAP1, ABCF3, BOLA3, GET4, H3-3B, NMNAT1,
LZIC, WSB2, STAT3, ZNF76, RPS2, PES1, HMGA1, FAAP24, CEP89, EDC4, TTLL3, C19orf48P, MORC3, H3C7, UBA52, ZNF425, TSSC4, PTBP1, PLXNA3, KDF1, TBK1, MMP24OS, MMP24-AS1-EDEM2, ZBTB12, ZNF341,
KPNB1, USP30, RAB26, HNRNPH1, BDP1, ATP5F1B, TLCD2, SDHAF2, DDIT4, CPSF7, SSBP2, RCC1, KAT5, SMG5, RSRP1, CDK1, ACTN4, ATMIN, QSER1, HOXA9, EHBP1L1, SMG8, METTL9, RFX1, PABPC4,
FDX2, UBE2Z, PIP4K2B, TOB1, RPS21, GPS2, ICE2, DALRD3, ZNF77, PYGO2, LOC101928120, FBXW4, NEURL4, TUBB3, CFL1, RPS3A, RAB11A, ARPC1B, SURF2, SURF1, FBXW9, FBXL19, KDM1A, H2AZ1, POFUT4,
NT5C, CASC3, ROMO1, RNF14, PGAM5, NFS1, SKA2, PRR11, DUSP7, EHMT1, B4GALT7, CCDC59, TAF10, KAT7, NOXA1, HMCES, ROGDI, CLTC, MKI67, OSBP, LENG9, INPP5E, ODC1, NAXE, CEBPA,
CDC42, KANSL3, STIP1, HDAC10, MSX1, ALKBH3, RPLP1, RPS24, TRIM3, CDK5R1, SPINDOC, MAML1, DNAJC11, NT5C2, MEMO1, PSMD4, POLD1, MDGA1, TRMU, SLC1A5, LTN1, AMZ2, UQCC6, RPL38, MCL1,
BRF2, PSKH1, RNPS1, LSM14B, TAF12, BRWD1, IMMP2L, TRNP1, ZCCHC4, SURF6, ATF4, DNAJC9, ZNF790, PRKAG1, ADRM1, PANK1, MPV17L2, FOXA2, ZBTB40, BUB3, ATP5F1E, WDR36, ZMPSTE24, CYSLTR2, GFRA3,
GADD45A, CPSF1, RAN, SERPINH1, KAT2A, IDI1, NME2, MRPL44, G3BP1, TMSB10, VPS29, SLC24A1, RAD9B, INTS14, INTS12, GSTCD, KRTAP9-6, DDX5, ADD3, SNAP47, NRAS, FOCAD, SDC4, NUS1, COPS7B,
BTG1, YWHAQ, SF3B6, FAM228B, FAM219B, C5orf24, C17orf75, TXLNB, TIMM13, ANKFY1, ADNP, HMGN2, H3C10, ATAT1, RABGAP1, MNAT1, PACS1, PBLD, HNRNPH3, TOP3B, ATXN7L3, DPY19L4, PPP6R3, H2AX, ZMYM4,
YRDC, C1orf122, ZNF768, TUSC2, RPS29, EVI5L, DGAT1, ANKRD26, UBE3C, RCOR3, TDRKH, PSMF1, DYRK1B, TCTA, RHOA, MTRR, FASTKD3, COX16, CANX, SLC25A28, STYX, PPP1CC, NFE2L2, NDUFC2-KCTD14, NDUFC2,
PLD3, HGH1, DNAJA1, C19orf47, APTX, TFPT, PRPF31, NOP2, RPS7, IER5, H3C4, VCP, NUDT17, CCDC24, C1orf216, GATD3B, GATD3, CABYR, UBA2, RPS23, GPN2, BACC1, ATP6AP1L, EIF3F, TMEM41A,
SIPA1L1, TXLNA, SLC7A5, EPC2, PROSER3, MAP3K7, HSPB6, HSPG2, C7orf25, SKIDA1, RPS15A, PCBP2, TRIM65, ATR, WASHC1, PGAP2, ADAT1, RBBP5, PRDM11, DHPS, CEP68, BMS1, AK2, THAP3, STK32C,
LRRC27, RPL27A, MPV17, FARP2, TUBB4B, LRRC73, RBAK-RBAKDN, RBAK, VDAC3, MRPS2, PIERCE1, REXO1, METRNL, SIRT7, PPP1R8, NCKAP1, NADK, CDC42EP3, ACYP2, MBD3, H2AC6, ENOSF1, SQSTM1, MOB4, SLC75A1,
UNC119B, PAM16, IRF7, DPP9, DDAH2, YBX1, DPYSL2, DHODH, STK11, CCSAP, TERF2, NME3, MOB3A, IZUMO4, DDX1, ZNF526, PIGV, DEDD2, HEMK2, MTR, TM7SF2, TTC17, CCT8, ZNF609, HNRNPUL1,
CTNNB1, ATL2, USPL1, TIAL1, HMGB1, WDR4, PAM, PPP1R26, CCNG2, SACK1E, TCF3, JPT2, MIF4GD, CCDC97, PPP1R15A, OGA, CDC25B, THAP10, PPP6R1, LRRC49, LLGL2, DHRS11, RBL1, PDCD6, D2HGDH,
ARL6IP4, ZNF518A, RUFY2, NIPSNAP2, NCBP3, MRPS18B, MAPKAPK2, CEP85L, BRPF3, SLITRK3, MRPL39, HP1BP3, H2BC15, H2AC15, PRSS23, ARID4A, UBE2I, SAR1B, DDI2, SPIRE1, PSMG2, PCBP4, ORAI3, INPP5K, XPNPEP1,
TFDP1, PKN3, ATRIP, H2BC18, UBR4, SP3, SKP1, IDNK, GTF3C3, ATAD3A, PDLIM7, HELZ2, ZFAND5, TOP2A, PKM, CTDSPL, KIFBP, COX18, SPSB2, SOCS5, CD320, RPS15, MRPL40, HIRA, PCBD2,
DENND4B, USF2, TMEM94, NCBP2AS2, NCBP2, AGO3, NR4A1, ERF, ZER1, PYDC5, IFI16, COPRS, ADSS1, TRIM46, KRTCAP2, KCTD5, ADPRS, RCC2, LGALS3, EIF4A3, DDX19B, AARS1, SRRM3, RPS8, NOL7,
CD2BP2, KRABD5, PGD, DMWD, TOR1AIP1, RHBDD1, SLC33A2, DDX59, INTS15, DICER1, IPO4, ING5, SPRTN, EXOC8, DDX41, CRTC2, HNRNPR, CNOT1, C11orf91, PHF19, SLC25A51, PLA2G7, SREK1IP1, SPSB3, NDUFAF3,
CWC27, CMAS, TXNDC11, TM9SF3, SF1, RPS19, FGF22, VPS54, TNFRSF10D, GLUL, TPI1, MAPK8IP3, GABPB2, EIF2AK3, ECHS1, ATAD3B, AKAP11, RAB24, PRELID1, NUDT1, MRM2, DHRS13, MST1, GTF2H4, USP21,
SRM, SPAG4, POM121C, HNRNPA3, CEP192, ARRDC4, ZYX, FAM131B, ZFYVE21, XRCC3, RPL35, PNRC2, ARPC5L, TMEM132A, TBL1X, MYO1C, MRM1, DIDO1, SUPT3H, HSPH1, H2BC4, CTPS1, CETN3, TMEM101, TAMM41,
PKP4, LRRC42, IFT25, GPATCH2L, CCDC148, ZMIZ2, TIA1, SH3BGRL3, LRRC37A3, PPP2R2D, NFAT5, FAM131A, ERLIN1, XKR8, BLTP2, C1orf56, TPT1, REPIN1, GNAI2, C5orf15, ATPAF1, ZNF143, UFSP1, MEAF6, GATAD2A,
DYNC1LI2, CTBP1, RNH1, GPX1, DPP7, YWHAZ, SPSB1, PSME3, GTF2IRD2B, DYNLL1, DNAJC25-GNG10, DNAJC25, C10orf143, WDR6, SUPT20H, SHLD2, SAMD1, PCK2, NRL, GLUD1, FLOT2, WDR81, H2AZ2, CYC1, CCAR2,
MTA3, AP2S1, ACAT2, ZNF555, SLC25A3, PPRC1, NUDC, NOMO2, MRPL4, ZNF687, RPS4X, PTPDC1, GSTO2, DNAJC21, ZDHHC8, THBS1, RHOT2, PHKG2, JUP, HOXA3, CLOCK, CENPS-CORT, CENPS, TMEM201, TAF9,
SMAD5, RAD17, ORAI2, EP300, CAMKK1, AK6, TUBB2A, SLC12A6, PSMD3, PFKL, ELMOD1, LIN9, LAGE3, GANAB, MTRFR, NEDD4L, NSUN4, MRPL24, CDKN2D, API5, STK40, PTPN23, MYL12B, MRPL16, H3C2,
EGLN2, CUL7, CCAR1, ZKSCAN1, TYSND1, RANBP2, PALLD, LRRC47, CCDC88A, USP34, SRSF4, PSMC3IP, HOMER1, FAM149B1, EXOSC6, ECD, BMAL1, ZBTB25, ZBTB1, RPL9, LIAS, TSPAN10, SREBF2, PMAIP1, NPLOC4
